Structure: medulla oblongata part of 4th ventricle choroid plexus
Species: Mus musculus
Database: Alliance of Genome Resources curated wild-type expression
Identifier: EMAPA:19074
Parent terms: part of medulla oblongata roof; part of 4th ventricle choroid plexus
Aspect: anatomical structure

Genes expressed here (88):
- Dnali1 (dynein, axonemal, light intermediate polypeptide 1): (TS23, RNA in situ) PMID:21267068
- Lrpap1 (low density lipoprotein receptor-related protein associated protein 1): (TS23, RNA in situ) PMID:21267068
- Tpd52l1 (tumor protein D52-like 1): (TS23, RNA in situ) PMID:21267068
- Npr3 (natriuretic peptide receptor 3): (TS23, RNA in situ) PMID:21267068
- Fktn (fukutin): (TS24, immunohistochemistry) PMID:15351499
- Gpx7 (glutathione peroxidase 7): (TS23, RNA in situ) PMID:21267068
- Cpt1a (carnitine palmitoyltransferase 1a, liver): (TS23, RNA in situ) PMID:21267068
- Pbxip1 (pre B cell leukemia transcription factor interacting protein 1): (TS23, RNA in situ) PMID:21267068
- Mib2 (mindbomb E3 ubiquitin protein ligase 2): (TS21, knock-in reporter) PMID:17987667
- Slc4a10 (solute carrier family 4, sodium bicarbonate cotransporter-like, member 10): (TS20, RNA in situ) PMID:15567717; (TS23, RNA in situ) PMID:21267068
- Spint2 (serine protease inhibitor, Kunitz type 2): (TS23, RNA in situ) PMID:21267068
- Fam81a (family with sequence similarity 81, member A): (TS23, RNA in situ) PMID:21267068
- Slc39a12 (solute carrier family 39 (zinc transporter), member 12): (TS23, RNA in situ) PMID:21267068
- Mllt3 (myeloid/lymphoid or mixed-lineage leukemia; translocated to, 3): (TS21, knock-in reporter) PMID:19000783
- Dag1 (dystroglycan 1): (TS24, immunohistochemistry) PMID:15351499
- Ugt1a7c (UDP glucuronosyltransferase 1 family, polypeptide A7C): (TS23, RNA in situ) PMID:21267068
- Matn2 (matrilin 2): (TS23, RNA in situ) PMID:21267068
- Fam161a (family with sequence similarity 161, member A): (TS23, RNA in situ) PMID:21267068
- Dtl (denticleless E3 ubiquitin protein ligase): (TS23, RNA in situ) PMID:21267068
- Psd2 (pleckstrin and Sec7 domain containing 2): (TS21, RNA in situ) PMID:15836626; (TS23, RNA in situ) PMID:15836626
- Ak9 (adenylate kinase 9): (TS23, RNA in situ) PMID:21267068
- Mdfic (MyoD family inhibitor domain containing): (TS23, RNA in situ) PMID:21267068
- Dnah6 (dynein, axonemal, heavy chain 6): (TS23, RNA in situ) PMID:21267068
- Cdc45 (cell division cycle 45): (TS23, RNA in situ) PMID:21267068
- Fat1 (FAT atypical cadherin 1): (TS20, RNA in situ) PMID:10741417
- Tekt1 (tektin 1): (TS22, RNA in situ) PMID:9786996
- Ndrg2 (N-myc downstream regulated gene 2): (TS23, RNA in situ) PMID:21267068
- Ecm2 (extracellular matrix protein 2, female organ and adipocyte specific): (TS23, RNA in situ) PMID:21267068
- Efhc1 (EF-hand domain (C-terminal) containing 1): (TS23, RNA in situ) PMID:21267068
- Brme1 (break repair meiotic recombinase recruitment factor 1): (TS23, RNA in situ) PMID:21267068
- Kank1 (KN motif and ankyrin repeat domains 1): (TS23, RNA in situ) PMID:21267068
- Fras1 (Fraser extracellular matrix complex subunit 1): (TS23, RNA in situ) PMID:21267068
- Notch2 (notch 2): (TS23, RNA in situ) PMID:21267068
- Sgk1 (serum/glucocorticoid regulated kinase 1): (TS23, RNA in situ) PMID:21267068
- Apod (apolipoprotein D): (TS20, RNA in situ) PMID:11744388
- Ccdc180 (coiled-coil domain containing 180): (TS23, RNA in situ) PMID:21267068
- Pcp4l1 (Purkinje cell protein 4-like 1): (TS20, RNA in situ) PMID:15053978
- Enpp2 (ectonucleotide pyrophosphatase/phosphodiesterase 2): (TS20, RNA in situ) PMID:10473125; (TS24, RNA in situ) PMID:10473125; 1 more
- Dnaja4 (DnaJ heat shock protein family (Hsp40) member A4): (TS23, RNA in situ) PMID:21267068
- Fam167a (family with sequence similarity 167, member A): (TS23, RNA in situ) PMID:21267068
- Trp73 (transformation related protein 73): (TS23, RNA in situ) PMID:21267068
- Cxcr2 (C-X-C motif chemokine receptor 2): (TS21, immunohistochemistry) PMID:11444905
- Id1 (inhibitor of DNA binding 1, HLH protein): (TS22, RNA in situ) PMID:1426618
- Slco1a5 (solute carrier organic anion transporter family, member 1a5): (TS23, RNA in situ) PMID:21267068
- Agbl4 (ATP/GTP binding protein-like 4): (TS23, RNA in situ) PMID:21267068
- Nr2f2 (nuclear receptor subfamily 2, group F, member 2): (TS22, RNA in situ) PMID:7947324
- Clec14a (C-type lectin domain family 14, member a): (TS23, RNA in situ) PMID:21267068
- Tgfbr3 (transforming growth factor, beta receptor III): (TS23, RNA in situ) PMID:21267068
- Map3k19 (mitogen-activated protein kinase kinase kinase 19): (TS23, RNA in situ) PMID:21267068
- Hmgcs2 (3-hydroxy-3-methylglutaryl-Coenzyme A synthase 2): (TS23, RNA in situ) PMID:21267068
- Phactr2 (phosphatase and actin regulator 2): (TS23, RNA in situ) PMID:21267068
- Pde6c (phosphodiesterase 6C, cGMP specific, cone, alpha prime): (TS23, RNA in situ) PMID:21267068
- Amer1 (APC membrane recruitment 1): (TS21, RNA in situ) PMID:20503382
- Cyb561 (cytochrome b-561): (TS23, RNA in situ) PMID:21267068
- Vhl (von Hippel-Lindau tumor suppressor): (TS24, RNA in situ) PMID:8521303
- Dtna (dystrobrevin alpha): (TS20, immunohistochemistry) PMID:15261837
- Hfe (homeostatic iron regulator): (TS23, RNA in situ) PMID:21267068
- Ccn4 (cellular communication network factor 4): (TS23, RNA in situ) PMID:21267068
- Acaa2 (acetyl-CoA acyltransferase 2): (TS23, RNA in situ) PMID:21267068
- Tmem138 (transmembrane protein 138): (TS23, RNA in situ) PMID:21267068
- Slc16a9 (solute carrier family 16 (monocarboxylic acid transporters), member 9): (TS23, RNA in situ) PMID:21267068
- Ttll5 (tubulin tyrosine ligase-like family, member 5): (TS23, RNA in situ) PMID:21267068
- Ccno (cyclin O): (TS23, RNA in situ) PMID:21267068
- Prkci (protein kinase C, iota): (TS22, RNA in situ) PMID:16931174
- Myo7a (myosin VIIA): (TS23, RNA in situ) PMID:21267068
- Wdpcp (WD repeat containing planar cell polarity effector): (TS23, RNA in situ) PMID:21267068
- Firre (functional intergenic repeating RNA element): (TS23, RNA in situ) PMID:21267068
- Plxnb2 (plexin B2): (TS23, RNA in situ) PMID:21267068
- Amer2 (APC membrane recruitment 2): (TS21, RNA in situ) PMID:20503382
- Slc6a15 (solute carrier family 6 (neurotransmitter transporter), member 15): (TS23, RNA in situ) PMID:21267068
- Mxd3 (Max dimerization protein 3): (TS23, RNA in situ) PMID:21267068
- Dnai4 (dynein axonemal intermediate chain 4): (TS23, RNA in situ) PMID:21267068
- Plekha4 (pleckstrin homology domain containing A4): (TS23, RNA in situ) PMID:21267068
- Hydin (HYDIN, axonemal central pair apparatus protein): (TS23, RNA in situ) PMID:21267068
- Slco1a4 (solute carrier organic anion transporter family, member 1a4): (TS23, RNA in situ) PMID:21267068
- Bphl (biphenyl hydrolase like): (TS23, RNA in situ) PMID:21267068
- Nek5 (NIMA (never in mitosis gene a)-related expressed kinase 5): (TS23, RNA in situ) PMID:21267068
- Tctn3 (tectonic family member 3): (TS23, RNA in situ) PMID:21267068
- Col8a1 (collagen, type VIII, alpha 1): (TS23, RNA in situ) PMID:21267068
- Baiap2l1 (BAI1-associated protein 2-like 1): (TS23, RNA in situ) PMID:21267068
- Epb41l4a (erythrocyte membrane protein band 4.1 like 4a): (TS23, RNA in situ) PMID:21267068
- Igsf1 (immunoglobulin superfamily, member 1): (TS23, RNA in situ) PMID:21267068
- Arf6 (ARF GTPase 6): (TS23, RNA in situ) PMID:15836626; (TS21, RNA in situ) PMID:15836626
- Mrps6 (mitochondrial ribosomal protein S6): (TS23, RNA in situ) PMID:21267068
- Wls (wntless WNT ligand secretion mediator): (TS22, RNA in situ) PMID:20549736; (TS21, immunohistochemistry) PMID:20549736; 1 more
- Atp1b1 (ATPase, Na+/K+ transporting, beta 1 polypeptide): (TS23, RNA in situ) PMID:21267068
- Slc31a1 (solute carrier family 31, member 1): (TS23, RNA in situ) PMID:21267068
- Amer3 (APC membrane recruitment 3): (TS21, RNA in situ) PMID:20503382
